Set: AQP9
Species: Homo sapiens
Database: Harmonizome dataset Pathway Commons Protein-Protein Interactions
Description: aquaporin 9. The aquaporins are a family of water-selective membrane channels. The protein encoded by this gene allows passage of a wide variety of noncharged solutes. It stimulates urea transport and osmotic water permeability; there are contradicting reports about its role in providing glycerol permeability. The encoded protein may also play a role in specialized leukocyte functions such as immunological response and bactericidal activity. [provided by RefSeq, Jul 2008] (NCBI Entrez Gene Database, 366)
Link: http://www.ncbi.nlm.nih.gov/gene/366
Set type: interacting protein
Association: protein-protein associations from low-throughput or high-throughput protein-protein interaction data
Measurement: association by data aggregation

Genes (3):
HNF1A, HNF4A, PRKCZ
